Disease: congenital myopathy 9B
Species: Mus musculus
Database: Alliance of Genome Resources disease annotations
Description: A congenital myopathy that is neonatal hypotonia followed by mildly delayed walking in childhood, mainly affecting proximal muscles, and that has material basis in homozygous mutation in the FXR1 gene on chromosome 3q28. Biallelic mutation in the FXR1 gene also causes CMYP9A.
Identifier: DOID:0081344
Synonyms: CMYO9B; CMYP9B; Congenital Myopathy 9B, Proximal, with Minicore Lesions; Congenital Proximal Myopathy with Minicore Lesions; MYOPMIL; ongenital proximal myopathy 9B with minicore lesions
Parent terms: is a autosomal recessive disease; is a congenital myopathy
Evidence codes: IEA electronic annotation

Associated genes (1):
- Fxr1 (FMR1 autosomal homolog 1): implicated via orthology, IEA based on FXR1 (Hsa)
